Relations of Homo sapiens FGL2 in MSigDB transcription factor motif sets, through Pathway Commons

FGL2 has its expression controlled by FOXF2.